GOBP_POSITIVE_REGULATION_OF_PROTEIN_CONTAINING_COMPLEX_ASSEMBLY
Mus musculus, MSigDB 2026.2.Mm, GO biological process

positive regulation of protein-containing complex assembly

Exact source: GO:0031334

Members (234):
Abca1, Abca3, Abhd17a, Actr3, Adcy7, Ahr, Ajuba, Akap9, Alox15, Ambra1, Ankrd53, Apc, Arf6, Arhgap35, Arhgef5, Arl2, Arpc2, Asap1, Atat1, Atm, Atr, Bag4, Baiap2, Baiap2l1, Baiap2l2,
Bak1, Bax, Bbc3, Bcl2l11, Bid, Bik, Bin1, Bmf, Brcc3, Brcc3dc, Brk1, Btk, Caly, Cand1, Carmil1, Carmil2, Casp1, Casp4, Casr, Cav1, Cav3, Cck, Ccl11, Ccl21a, Ccl21b,
Ccl24, Ccl26, Cd24a, Cd36, Cdc42ep1, Cdc42ep2, Cdc42ep3, Cdc42ep4, Cdc42ep5, Cdh17, Cdh5, Cdk5rap2, Cdkn1b, Ckap5, Clec7a, Clip1, Clu, Cracd, Crbn, Creb1, Csf2, Csf3, Csnk1a1, Cttn, Cxcl13,
Dab2ip, Dctn1, Ddx3x, Dhx33, Dlg1, Drg1, Eif4g1, Epn1, Evl, Fas, Fchsd1, Fchsd2, Fer, Fermt1, Fermt2, Fes, Fmn1, Fnip1, Fnip2, Foxc2, Fscn1, Gbp2, Gbp5, Gda, Git1,
Gm14137, Gnas, Gnl3l, Grb2, Gsk3b, Hdac6, Hip1r, Hrk, Hsp90aa1, Hspa1a, Hspa1b, Icam1, Ice1, Ifng, Ikzf1, Il5, Isg15, Kcnk6, Kirrel1, Lats1, Lats2, Lcp1, Lgals3, Lmod1, Lmod2,
Map1b, Map3k1, Mapk8, Mapk9, Mapre1, Mapt, Marchf5, Mark4, Mavs, Mecp2, Med25, Met, Mlst8, Mmp1b, Mmp3, Mpp7, Mrtfa, Msn, Mtor, Myd88, Myo1c, Nav3, Nck1, Nck2, Nckap1,
Nckap1l, Nek7, Nek9, Nlrp3, Nphs1, Nr1h2, Nrg1, Numa1, Or6a2, P2rx7, P2ry12, Pak1, Palld, Park7, Pcsk5, Pde4dip, Pfn1, Pfn2, Piezo1, Plcg2, Plek, Ppp2ca, Ppp2r5b, Prkce, Prkd1,
Psmc6, Psrc1, Ptk2b, Ptpn22, Pycard, Rac1, Rack1, Rap1b, Rasip1, Rhoa, Rhoc, Rictor, Rims1, Rps3, Sh3glb1, Ska1, Skap1, Slain1, Slain2, Slf1, Slf2, Snap91, Snca, Snx9, Spidr,
Src, Stmp1, Stub1, Stxbp1, Sub1, Sumo1, Syk, Tal1, Terf1, Tfrc, Tgfb1, Tirap, Tlr4, Tlr6, Tlr9, Tnf, Togaram1, Tppp, Tppp2, Tppp3, Trabd2b, Trhr, Trim65, Trp53, Ttbk1,
Unc13b, Usp50, Vasp, Vcp, Vegfa, Wars1, Wnt10b, Zdhhc1, Zdhhc5
